GO term: tissue development
Species: Homo sapiens
Database: Gene Ontology annotations
Description: The process whose specific outcome is the progression of a tissue over time, from its formation to the mature structure.
Identifier: GO:0009888
Synonyms: histogenesis
Parent terms: is a anatomical structure development
Child terms with annotated genes: trabecular meshwork development (2); ectoderm development (11); endoderm development (53); mesoderm development (64); epidermis development (238); biomineral tissue development (51); decidualization (16); mucosa-associated lymphoid tissue development (3); bone marrow development (5); tissue morphogenesis (363); lateral line development (2); epithelium development (716); mesenchyme development (172); muscle tissue development (224); spongiotrophoblast layer development (2); connective tissue development (124); ganglion development (15); cardiac jelly development (3)
Aspect: biological process
Further genes annotated only to more specific terms: 1180
Evidence codes: IBA biological aspect of ancestor; IDA direct assay; IEA electronic annotation; IMP mutant phenotype; ISS sequence or structural similarity

Genes annotated directly (6):
- NTN4 (netrin 4): involved in, IBA
- WT1 (WT1 transcription factor): involved in, ISS
- PTF1A (pancreas associated transcription factor 1a): involved in, IDA PMID:12185368
- DHCR24 (24-dehydrocholesterol reductase): involved in, IMP PMID:12457401
- NR5A1 (nuclear receptor subfamily 5 group A member 1): involved in, IBA
- NR5A2 (nuclear receptor subfamily 5 group A member 2): involved in, IBA

Genes annotated directly: involved in, IEA (33):
- BMP6 (bone morphogenetic protein 6)
- BMPR2 (bone morphogenetic protein receptor type 2)
- CER1 (cerberus 1, DAN family BMP antagonist)
- COL12A1 (collagen type XII alpha 1 chain)
- COL6A1 (collagen type VI alpha 1 chain)
- DLG5 (discs large MAGUK scaffold protein 5)
- GATA4 (GATA binding protein 4)
- GATA5 (GATA binding protein 5)
- GSC (goosecoid homeobox)
- ITGA4 (integrin subunit alpha 4)
- ITGA5 (integrin subunit alpha 5)
- ITGA8 (integrin subunit alpha 8)
- ITGAV (integrin subunit alpha V)
- KLHL12 (kelch like family member 12)
- LAMC1 (laminin subunit gamma 1)
- LMO4 (LIM domain only 4)
- LOXL3 (lysyl oxidase like 3)
- LRP5 (LDL receptor related protein 5)
- LRP6 (LDL receptor related protein 6)
- MYF5 (myogenic factor 5)
- MYF6 (myogenic factor 6)
- MYOD1 (myogenic differentiation 1)
- MYOG (myogenin)
- NOTCH4 (notch receptor 4)
- PRICKLE1 (prickle planar cell polarity protein 1)
- SHH (sonic hedgehog signaling molecule)
- SMO (smoothened, frizzled class receptor)
- SOX17 (SRY-box transcription factor 17)
- SOX18 (SRY-box transcription factor 18)
- SOX7 (SRY-box transcription factor 7)
- TIE1 (tyrosine kinase with immunoglobulin like and EGF like domains 1)
- WNT7A (Wnt family member 7A)
- WNT7B (Wnt family member 7B)
